Set: cellular response to starvation (GO:0009267)
Species: Caenorhabditis elegans
Database: WormEnrichr library Coexpression Predicted GO Biological Process 2018
Set type: genes predicted for the term from their co-expression with genes already linked to it

Genes (17):
chn-1, ssup-72, eri-1, rde-3, gfl-1, aap-1, taf-11.3, lin-54, hop-1, ztf-8, fem-3, usp-46, cdk-7, unc-59, dscc-1, tbp-1, cyn-10
